Transcription factor: MLXIP (MLX interacting protein)
Species: Homo sapiens
Database: ChEA3, ARCHS4 co-expression library
Content: the 300 genes whose expression follows the factor's most closely across public RNA-seq samples

Co-expressed genes (300):
KMT2D, DNM2, MYO15B, MYO18A, LENG8, SRRM2, MLLT6, EHBP1L1, FBRSL1, NCOR2, TNRC18, MAVS, PRR12, ENGASE, KMT2B, EPN1, SRCAP, TMEM63A, MEF2D, FBRS, CIC, PKD1P1, TMEM259, SYMPK, GIGYF1,
CAPN15, SF1, WDTC1, MYH14, NFIC, GAK, ZNF865, ZMIZ2, OBSCN, MARK2, CSNK1D, PCSK7, INPPL1, PPP6R1, PRRC2A, TRPM4, MED15, YBX3, STK11, FAM193B, MINK1, MAN2C1, TRIM56, PTPN23, INTS1,
INF2, PCNX3, SETD1B, GRK2, MAST2, TUBGCP6, FOXK1, REXO1, SNRNP70, ZSWIM8, MAP3K11, CTDNEP1, PER1, ANO9, COQ8A, RAN, NPLOC4, MGAT4B, H6PD, SEC16A, PPP1R12C, SCN4A, MAN2A2, STAT6, MBD6,
PYGM, MED25, FHL3, TSC2, KLHL38, MYLK2, RERE, REPIN1, HCFC1, MYBPC2, SPEG, ANKRD23, TPCN1, MIB2, ESRRA, ATP2A3, RYR1, LTBP4, MROH1, DENND4B, ZBTB7B, TCEA3, POM121, ASB10, STAC3,
SMTNL1, CLASRP, CPSF1, CACNA1S, ATXN2L, TMOD4, NOP53, SF3A2, TLN1, SEMA6C, CREBBP, NBEAL2, BAZ2A, KIF1C, ARHGEF1, HNRNPUL1, ACIN1, PSMB5, CLCN7, LRCH4, LTBP3, CLUH, COX6A2, MYOZ1, MAP2K7,
PERM1, PIEZO1, KDM2A, ATN1, RREB1, SYNPO, SAMD4B, ARID1A, HDAC7, RAI1, PSMA4, BCL9L, PSMA2, RPL3L, GNA11, CPT1A, PITPNM2, PILRB, DGKD, SYPL2, SRP9, TNNI2, ADSS1, PRKACA, ZDHHC8,
CASQ1, TRIM54, CIZ1, LGALS4, TACC2, UCP3, PXN, AMPD1, TNK2, CHD3, JUND, ANXA11, SZT2, ACADVL, VPS37B, MKNK2, ARHGDIA, NUMA1, PACS1, UBR4, SBNO2, PKN1, EML3, ULK1, MICALL2,
MIGA2, NSUN5P1, CKM, RNF44, ATP2A1, TNNT3, DYRK1B, NPIPA1, MYOT, SLC12A7, PTPN18, SLC38A10, SETD1A, CTDSP1, SUMO1, MICAL3, WASH2P, HDAC10, MNT, MYBPC1, ARHGAP4, MGRN1, TCAP, PGPEP1, MYH2,
TTLL3, PLEKHM1P1, ACTA1, DUSP13B, SKI, ZZEF1, CCDC57, PSMD14, ABHD17A, CICP14, PLXNB2, TNNC2, WASH6P, PNPLA7, TLE5, DHRS7C, SUB1, POLR2J3, SUPT6H, CSNK1G2, UNC13D, STRN4, NXPE1, LRRC14B, TGFB1,
MYO1D, HECTD4, LDHB, SCRIB, MYF6, PSMB1, UPF1, AKT2, PRDX3, TNNT1, MYADML2, ALPK3, MYO18B, ANKRD9, ARHGAP27, PSMA3, SLN, ANAPC2, OSTC, SMTNL2, DVL1, FAM78A, TYK2, KLF13, ANKRD11,
D2HGDH, BTBD2, PGAM2, ITPR3, FITM1, MAU2, ERN2, GATAD2A, CDX1, TPI1, DUS1L, STK40, CRTC2, MYO9B, ENO3, LDB1, PTP4A3, JPH2, PBX2, GTPBP2, SH2B1, SIPA1L3, CCDC88B, ABO, GPA33,
ILF2, CLIC5, XRCC5, LTBR, CASZ1, OPLAH, TTC7A, H2AZ1, TOMM5, AFF1, PPM1F, BAG6, PGAM1, MXD4, ACTN3, PRRC2B, RASGRP2, WASH5P, ST6GALNAC1, SVIL, CACNG1, CAMTA2, MYPN, CES3, SH3BP2
